Organism: Mus musculus
Source: MSigDB 2026.2.Mm, Mammalian Phenotype Ontology

Members (119):
Acta2, Agtpbp1, Aipl1, Asic3, Asrgl1, Atoh7, Atp8a2, Bbs1, Bbs10, Bsg, C1qtnf5, Cabp4, Cacna1f, Cacna2d4, Ccdc66, Cep290, Cerkl, Cfap418, Chm, Clcn2, Cngb1, Cox14, Cplx4, Crx, Ctnna1,
Dab1, Dag1, Egflam, Elovl2, Elovl4, Eml1, Erc2, Fscn2, Gabrr1, Gnat1, Gnb3, Gng13, Gngt1, Gpr179, Grk1, Grm6, Gt(ROSA)26Sor, Guca1a, Guca1b, Gucy2e, Gucy2f, Hcar1, Impg2, Irx6, Kcnb1,
Kcnv2, Lca5, Lpcat1, Lrit3, Mdm1, Mertk, Mettl23, Mfrp, Mirc35hg, Mitf, Mpp4, Naglu, Ncam1, Nmnat1, Nphp1, Nr2e3, Nrl, Ntrk2, Nxnl1, Nxnl2, Nyx, Opa1, Otx2, Pcare, Pcdh15,
Pde6b, Pde6d, Pex1, Pitx2, Plcb4, Pnpla2, Prickle3, Prom1, Prpf3, Prph2, Ranbp2, Rdh13, Reep6, Reln, Rgs11, Rgs7, Rgs9, Rho, Rom1, Rorb, Rp1, Rp1l1, Rp2, Rpe65, Rpgr,
Rpgrip1, Rtbdn, Sag, Slc24a1, Slc4a7, Slc7a14, Spata7, Stra6, Sv2b, Syne2, Tmem135, Tmem138, Trpm1, Tubgcp4, Tulp1, Unc13b, Usp45, Vldlr, Whrn

Set: MP_ABNORMAL_ROD_ELECTROPHYSIOLOGY
any functional anomaly of dark adapted vision mediated by the rods
Exact source: MP:0004021
